Aplasia of the optic tract
Homo sapiens, Human Phenotype Ontology gene annotations

Identifier: HP:0010999
Synonyms: Absent optic tract
Parent terms: is a Aplasia/Hypoplasia of the optic tract

Genes with this phenotype in their diseases (1):
- BMP4 (bone morphogenetic protein 4): microphthalmia with brain and digit anomalies (OMIM:607932)
